Organism: Rattus norvegicus
Source: Reactome, Enrichment Map gene sets
Note: members projected from human orthologs

Genes (49):
Ubc, Psmd12, Psmd13, Psma7, Psmd8, Psmc1, Psmd1, Psmb2, Psmd2, Psmc3, Ubbl1, Psma3, Psmc2, Psmb3, Adrm1, Psmc4, Psmb7, Psmb1, Cbll1, Rps27a, Ctnnd1, Psmd7, Psmb6l1, Psma5, Psmd6,
Psma6, Eps15, Jup, Psma4, Ctnnb1, Ctsb, Psmb6, Psmb4, Cts7l2, Psmc6, Banp, Mtbp, Ubb, Psmd3, Psma2, Psmb5, Psmc5, Ctss, Mdm2, Dnm2, Cdh1, Psma1, Psmd11, Psmd14

Pathway: Degradation of CDH1
Identifier: 10187139
